Relations of Homo sapiens BTBD10 in MSigDB transcription factor motif sets, through Pathway Commons

BTBD10 has its expression controlled by E2F1; HMGA1; HNF1A; POU3F2; SP1; STAT6; TFDP1.